extrapulmonary tuberculosis
Rattus norvegicus, Alliance of Genome Resources disease annotations

A tuberculosis that occurs at body sites other than the lung.

Identifier: DOID:0050598
Parent terms: is a tuberculosis
Child terms with annotated genes: pleural tuberculosis (12); urogenital tuberculosis (1)
Evidence codes: IEA electronic annotation

Associated genes (9):
- Cd209a (CD209a molecule): implicated via orthology, IEA based on CD209 (Hsa)
- Cd209al1 (CD209a molecule like 1): implicated via orthology, IEA based on CD209 (Hsa)
- Cd209al3 (CD209a molecule like 3): implicated via orthology, IEA based on CD209 (Hsa), CLEC4M (Hsa)
- Cd209c (CD209c molecule): implicated via orthology, IEA based on CD209 (Hsa)
- Cd209d (CD209d molecule): implicated via orthology, IEA based on CD209 (Hsa)
- Cd209e (CD209e molecule): implicated via orthology, IEA based on CD209 (Hsa), CLEC4M (Hsa)
- Cd209el1 (CD209e molecule like 1): implicated via orthology, IEA based on CD209 (Hsa)
- Clec4m (C-type lectin domain family 4 member M): implicated via orthology, IEA based on CLEC4M (Hsa)
- Ereg (epiregulin): implicated via orthology, IEA based on EREG (Hsa)

Further genes annotated to more specific terms (13):
- Mmp9 (matrix metallopeptidase 9)
- Il27 (interleukin 27)
- Ccr5 (C-C motif chemokine receptor 5)
- Ccl22 (C-C motif chemokine ligand 22)
- Foxp3 (forkhead box P3)
- Ada (adenosine deaminase)
- Il1b (interleukin 1 beta)
- Ccr2 (C-C motif chemokine receptor 2)
- Tnc (tenascin C)
- Tlr4 (toll-like receptor 4)
- Il1rn (interleukin 1 receptor antagonist)
- Il4r (interleukin 4 receptor)
- Il33 (interleukin 33)
